Phenotype: Trapezoidal distal femoral condyles
Species: Homo sapiens
Database: Human Phenotype Ontology gene annotations
Identifier: HP:0006432
Parent terms: is a Abnormal femur morphology

Genes with this phenotype in their diseases (1):
- PHEX (phosphate regulating endopeptidase X-linked): X-linked dominant hypophosphatemic rickets (OMIM:307800); X-linked hypophosphatemia (ORPHA:89936, occasional)
